Organism: Mus musculus
Source: Alliance of Genome Resources curated wild-type expression
Aspect: anatomical structure

Genes expressed here (1):
- Gdf5 (growth differentiation factor 5): (TS23, RNA in situ) PMID:30225906; (TS23, RNA in situ) PMID:33347679; 1 more

Structure: carpal-metacarpal joint
Identifier: EMAPA:38041
Parent terms: is a hand joint
